Organism: Mus musculus
Source: miEAA, GO Annotations indirect mature

microRNAs (28):
mmu-miR-1187, mmu-miR-1198-5p, mmu-miR-17-5p, mmu-miR-3097-3p, mmu-miR-324-3p, mmu-miR-329-3p, mmu-miR-335-3p, mmu-miR-340-5p, mmu-miR-3473d, mmu-miR-362-3p, mmu-miR-425-5p, mmu-miR-466a-5p, mmu-miR-466d-5p, mmu-miR-466e-5p, mmu-miR-466f-3p, mmu-miR-466i-3p, mmu-miR-466i-5p, mmu-miR-466k, mmu-miR-466l-5p, mmu-miR-466p-5p, mmu-miR-467f, mmu-miR-511-3p, mmu-miR-544-5p, mmu-miR-669f-3p, mmu-miR-674-5p,
mmu-miR-692, mmu-miR-717, mmu-miR-9-5p

microRNA set: macropinosome (GO:0044354)
